Set: Supplemental somatosensory area, layer 6a
Species: Mus musculus
Database: Enrichr library Allen Brain Atlas
Set type: genes expressed above or below the brain average in a brain structure
Resource: http://www.brain-map.org/

Up-regulated or higher (301):
Gng2, Ssr4, Taf6, Samd15, Pcif1, Lrrn4cl, Fancg, Alkbh8, Lars2, Pglyrp3, Emd, Chac1, Eme1, Tbcd, Pkd1l1, Sorcs3, Nudt14, Pik3ap1, Rxfp1, Eloc, Ythdc1, Gmpr2, Setd4, Pkdrej, Inhbc,
Ppp1r15b, Cmklr1, Foxo3, Cacna1b, Slc30a4, Jaml, Zfp697, Polr2f, ZNF777, Ghrl, Zmynd15, Trip11, Slc9a4, Dut, Lsm14b, Dab2ip, Fgd2, Cav2, Cul5, Igsf6, Etfa, Leng9, Hs3st2, Rassf2, Pik3r5,
Iho1, Ypel3, Fmn2, Gmeb1, Cpa5, Kcnj1, Vps8, Ash1l, Rab9, Samd7, Ppt1, Sos2, Hnmt, E2f3, Nyx, Hcrt, Hrh4, Rest, Aph1b, Mmadhc, Prss38, Clic5, Erap1, Lypd3, Nanos2,
Inppl1, Slc37a1, Wrap53, Tslp, Clk2, Plaur, OR7C1, ZNF790, Atoh8, Casp3, Pdia5, Morc3, Samd4b, Cwc22, Yju2, Akirin1, Grpr, Cdc14a, Pcdha3, Tlx2, Eefsec, Rad54l, E2f4, Kctd10, Gtsf1,
Timm8b, Afg1l, ZNF91, C12ORF71, Cdhr3, Sel1l, Lgals12, Pgap1, Kat14, P2rx1, Brd7, Zbed3, Sh3gl3, Mcm7, Tsga13, Efhd2, Dnttip2, Cuzd1, Rnf138, Zfp830, Chfr, ZNF169, Elk3, Dus4l, Ghdc,
Ide, Ndst2, Tmem9, Sorcs1, Wars2, Runx1, Serpini2, Trim39, Lag3, Otud7b, Alg6, Popdc3, Trhde, Insig2, Gpr35, Ercc4, C17ORF49, Zc3h6, Cyp8b1, Gipr, Zbtb10, Tbrg1, Gnb4, Pop4, Bmal2,
Zdhhc9, Fgr, Disc1, Gimap8, LTO1, Cdc14b, Prpf39, Apbb1, Insyn2a, Zbtb8os, Gpr20, Fam120a, Slc5a1, Larp1, Chmp6, Pde6d, Aldh1b1, Rnf151, Slc12a1, Ocrl, Fdft1, Rad18, Crk, Ndfip2, MORC2,
Kcnrg, Prss16, Septin7, Pick1, Prokr1, TAS2R4, Pakap, Suclg2, Usp10, Lrp3, Cant1, Mixl1, Vps72, Fhl5, Hoxc6, Gca, P4ha3, Tmem33, Srbd1, Fbxo32, Ppp1r3f, Muc20, Mrm3, Ssrp1, Znhit2,
Irx6, Pax4, Esrp1, Ascc1, Rhbdl2, Txndc15, Npepl1, Rabif, Ccdc81, Dpep3, Polr3h, Rom1, Rfc2, Syt12, Gart, Lig1, Nfs1, ZNF395, Grip2, Plk4, Phyh, Tpd52, E2f7, Zbtb34, Plod2,
Ppp6c, Tmem160, Tbck, KIAA0101, Tmub2, Nexn, Bmp4, B3gat2, Mindy1, Ager, Kctd14, Cdc34, Sfrp4, C10ORF90, Ofd1, Or2b11, Kdm4d, Adh5, ADSS, Tmem247, Zfp652, Lnx1, Cldn17, Lpcat3, Exosc2,
Crygs, Ankra2, Scn11a, Snx5, Lxn, Rell1, Foxn4, Ecd, Tmpo, Jdp2, C14ORF159, Gsc2, Col24a1, Thbs4, Hoxc11, C16ORF92, Mob1a, Ccr10, Zfp281, Ambra1, Ccna2, Sncaip, Slc30a7, Tapbp, Myl4,
Gpr21, Cnpy4, LOC100129361, Thoc3, Opn4, Pigk, Hipk3, Ppwd1, Slc35a5, Ppp1ca, Evx1, Med10, Hint2, L3mbtl3, C19ORF81, Dct, Espl1, Afap1l1, Birc2, Ier3, Pdgfa, Sh3bp1, Zc3h14, Chst4, Slc10a7,
Adam32

Down-regulated or lower (300):
Cep63, Tespa1, Zfp560, Smoc1, Rhebl1, Caprin2, Rnf216, Cacybp, Pnrc2, Sass6, Ctrl, Atp5mc1, Tomm20, Brf2, Tchp, Zbtb49, Dppa4, Slc25a15, Gpc4, Fbxo36, Rnaseh2c, Adgre5, Pla2g4a, Cmpk2, Krcc1,
Slc44a4, Slc38a4, Tmtc4, Nkiras2, Prdm14, Igf2bp1, Bend3, Tmub1, Fbxl13, Or6s1, KIAA1217, Amy2b, Fbxl12, Utf1, Cdk1, Mex3d, FAM127A, Rbbp6, Fgd1, Cst11, Epo, Uts2, Uck1, C1galt1, Slc22a13,
Hoxc9, Cflar, STRA13, Klk10, Zswim5, Pank2, Zic5, Syap1, Efemp2, Gpc6, Pigl, Lgals3, Atic, Asf1a, Rasip1, Hemgn, Stat3, Gnrhr, Arhgef26, Hvcn1, Asb1, Tmem8b, Mfsd2a, NAT6, C3ORF52,
Gldn, Tmco1, Cyb561d2, Esco2, Naa30, Pdcl2, Slc16a10, Abcc6, C1ORF192, Mrpl32, Il2ra, Mageb5, Trim31, Ears2, Parp10, Nrg4, Itgb3bp, Crispld2, Dph2, ZNF558, Fgd4, C20ORF141, Erich6b, Tspan8, Tchhl1,
Fibp, Dnmt3b, Gulp1, Ints4, Get1, Bicc1, Brix1, Gtpbp10, Kirrel2, Immp2l, Mtss1, Slc37a2, Fgd6, Cyth2, Pdik1l, Clpb, Cdh23, Tbx2, Slc35a3, Tbc1d25, Mogat2, Reps1, Tmem80, Idh2, Ttk,
Yod1, Trim25, Aldh9a1, Zfhx4, Lrat, Trim9, Tsr2, Tinagl1, Mael, Axin1, Pcbd1, Amtn, Rhbdd2, Fbxo28, Ahcy, Pkd1l2, Masp2, Baiap3, Slc9a8, Scamp4, Rhoc, Pla2g12a, Ckap2l, Impg2, Rpn2,
Ints7, Tcf7l1, Tnip3, Tom1, Fermt3, Aqp7, Slc26a5, Mc3r, Gsta3, Smpd2, Prss41, Cenpn, Cela1, Junb, Klhl34, Fuz, Marchf8, Rpl12, Scfd1, Gfral, Jarid2, Zfp687, Mmp3, Ermap, Calhm4,
CYP4F8, Elovl3, Kcnj16, Tcaf2, ZNF205, Vash2, Btd, Slc22a12, Vps50, Ctss, Zfp182, Rab3il1, C16ORF62, Nfib, Ostc, Serpinf1, Fgf14, REG1A, Cd74, Cyp51, Iqcf1, Rhod, C19ORF38, Syngr4, Rarres2,
Sypl2, Tbc1d8b, Guf1, Slc28a2, Tex101, Chad, Lefty1, Hapln2, Neu2, Decr1, Cmtm8, Gzmk, Nup58, Mtm1, Cma1, Gjb5, ZNF778, Gli1, Cryba2, Nt5c1b, Them5, Pex3, Thsd4, Aldh1a2, Pole3,
Fxyd4, Srebf1, Fkbp9, Ppp4c, Ccdc146, Nlrp3, Fchsd1, Lca5l, Wdr31, Cel, Unc119, TAS2R41, Mob3b, Myh13, Ap2a1, Grhl2, Aspm, P2ry10, Wbp4, Itga3, Or51e1, Ahcyl2, Spmap2l, Dok7, Tst,
Fbp2, Chtf18, Ston1, Gabrp, Pgghg, Art4, Slc35e1, Tmem106c, Slc13a3, Fam98a, G3bp1, Pcsk4, Lztfl1, Pglyrp1, Slc15a3, Il13ra1, Loxl4, Fsip2, Rps15a, Trpv2, Ctdsp2, Fars2, Rai1, Map3k8, Tmx1,
Ripk2, Batf3, Htr2c, Pax2, Noxo1, Palb2, Cdhr2, Nudcd2, Kyat1, Tars1, Tspan10, Sfr1, Prnd, Ftcd, Slc26a6, Haus1, Mrap2, Cd320, Ampd3, Pgf, Cfd, Gli2, Eya2, C17ORF98, Nt5c3
